Organism: Homo sapiens
Source: Probes & Drugs

Targets (7):
- ADRA1A (adrenoceptor alpha 1A): biochemical pActivity 6.67
- HTR1A (5-hydroxytryptamine receptor 1A): biochemical pActivity 7.59
- HTR1F (5-hydroxytryptamine receptor 1F): biochemical pActivity 7.58
- ADRA1B (adrenoceptor alpha 1B): biochemical pActivity 6.67
- HTR1D (5-hydroxytryptamine receptor 1D): biochemical pActivity 7.58
- HTR1B (5-hydroxytryptamine receptor 1B): biochemical pActivity 7.58
- ADRA1D (adrenoceptor alpha 1D): biochemical pActivity 6.67

Compound: PD180699
